PMC3627353 F3
Homo sapiens, Enrichr library PFOCR Pathways 2023

Study: PMC3627353
Set type: genes read from a pathway figure of a published paper
Resource: https://pfocr.wikipathways.org/

Genes (9):
AGTR1, BMP4, DLG1, HCN3, KIT, SHH, SMO, TBX18, TSHZ3
